Organism: Gallus gallus
Source: Gene Ontology annotations
Aspect: cellular component
Evidence codes: IEA electronic annotation

Genes annotated directly (3):
- A0A8V0XH47: located in, IEA
- LOC101748084 (natterin-3-like): located in, IEA
- LOC769729 (uncharacterized LOC769729): located in, IEA

GO term: nematocyst
An organelle found in cnidoblast (nematoblast) cells. When matured, these stinging organelles store toxins and can deliver them when the cnidocil (a short extension of the cnidocyst) is stimulated by a prey or another stimulus.
Identifier: GO:0042151
Synonyms: cnidocyst
Parent terms: is a intracellular membraneless organelle; part of cell cortex
